GO term: snRNA 2'-O-ribose methylation guide activity
Species: Drosophila melanogaster
Database: Gene Ontology annotations
Description: Activity that provides specificity to a methylase by using base complementarity to guide site-specific 2'-O-ribose methylations to a small nuclear RNA molecule.
Identifier: GO:0030563
Parent terms: is a RNA 2'-O-ribose methylation guide activity; is a snRNA modification guide activity
Aspect: molecular function
Evidence codes: IDA direct assay

Genes annotated directly (4):
- scaRNA:MeU2-48 (small Cajal body-specific RNA : MeU2-48): enables, IDA PMID:24149844
- scaRNA:MeU2-C28 (small Cajal body-specific RNA : MeU2-C28): enables, IDA PMID:19846657
- scaRNA:MeU2-C41 (small Cajal body-specific RNA : MeU2-C41): enables, IDA PMID:19846657
- scaRNA:MeU4-A65 (small Cajal body-specific RNA : MeU4-A65): enables, IDA PMID:19846657
